central sleep apnea
Caenorhabditis elegans, Alliance of Genome Resources disease annotations

A sleep apnea that is characterized by a malfunction of the basic neurological controls for breathing rate and the failure to give the signal to inhale, causing the individual to miss one or more cycles of breathing.

Identifier: DOID:9220
Synonyms: central alveolar hypoventilation; central alveolar hypoventilations; Central Alveolar Hypoventilation Syndrome; Central Apnea; central apneas; Central Sleep Apneas
Parent terms: is a sleep apnea
Child terms with annotated genes: congenital central hypoventilation syndrome (2)
Evidence codes: IEA electronic annotation

Associated genes (1):
- tkr-2 (G-protein coupled receptors family 1 profile domain-containing protein): implicated via orthology, IEA based on Tacr1 (Rno)

Further genes annotated to more specific terms (2):
ceh-17 ceh-63
